crypt
Homo sapiens, Harmonizome dataset GeneRIF Biological Term Annotations

A crypt is a deep pit that protrudes down into the connective tissue surrounding the small intestine. The epithelium at the base of the crypt is the site of stem cell proliferation and the differentiated cells move upwards and are shed 3-5 days later at the tips of the villi. (BRENDA Tissue and Enzyme Source Ontology, BTO_0000305)

Set type: biological term
Association: gene-biological term associations from literature-supported statements describing functions of genes
Measurement: association by literature curation

Genes (34):
E2F4, HIF1A, CDH3, PECAM1, TP53, PTGS2, REG1A, ESR1, CDH1, MDM2, ALPK2, PTX3, PRKAA1, RSPO1, HES1, MLH1, AURKB, CTNNB1, KRAS, CDKN2A, BRAF, BIRC5, SLC5A8, ITGA8, SOX9,
PRKAA2, APC, ITGB1, IGF2, SLC43A2, TGFA, LGALS1, RHOA, IGFBP3
